Organism: Homo sapiens
Source: miEAA, GO Annotations indirect mature

microRNAs (214):
hsa-miR-6513-5p, hsa-miR-4284, hsa-miR-6799-5p, hsa-miR-5787, hsa-miR-143-3p, hsa-miR-1248, hsa-miR-4728-5p, hsa-miR-130b-5p, hsa-miR-6721-5p, hsa-miR-3918, hsa-miR-4651, hsa-miR-548ah-3p, hsa-miR-31-5p, hsa-miR-6807-5p, hsa-miR-548d-3p, hsa-miR-4478, hsa-miR-4537, hsa-miR-887-5p, hsa-miR-6851-5p, hsa-miR-4649-3p, hsa-miR-450a-1-3p, hsa-miR-125a-5p, hsa-miR-7977, hsa-miR-224-5p, hsa-miR-6746-5p,
hsa-miR-6891-3p, hsa-miR-142-3p, hsa-miR-5571-5p, hsa-miR-6884-5p, hsa-miR-939-3p, hsa-miR-5581-5p, hsa-miR-4722-3p, hsa-miR-211-5p, hsa-miR-4632-5p, hsa-miR-541-5p, hsa-miR-455-3p, hsa-miR-6806-5p, hsa-miR-4699-5p, hsa-miR-548aj-3p, hsa-miR-3663-5p, hsa-miR-4772-3p, hsa-miR-2276-5p, hsa-miR-6499-3p, hsa-miR-548z, hsa-miR-4512, hsa-miR-6783-3p, hsa-miR-320a-3p, hsa-miR-6874-5p, hsa-miR-125b-2-3p, hsa-miR-4753-3p,
hsa-miR-4263, hsa-miR-548ac, hsa-miR-4724-3p, hsa-miR-483-3p, hsa-miR-544a, hsa-miR-6883-5p, hsa-miR-26b-5p, hsa-miR-548h-3p, hsa-miR-4687-3p, hsa-miR-4448, hsa-miR-548aq-3p, hsa-miR-3689a-3p, hsa-miR-4768-3p, hsa-miR-513b-5p, hsa-miR-608, hsa-miR-4794, hsa-miR-6892-3p, hsa-miR-6785-5p, hsa-miR-6765-3p, hsa-miR-6875-3p, hsa-miR-624-3p, hsa-miR-129-5p, hsa-miR-3678-3p, hsa-miR-7160-5p, hsa-miR-4436b-3p,
hsa-miR-30c-2-3p, hsa-miR-6088, hsa-miR-3149, hsa-miR-4708-3p, hsa-miR-6788-5p, hsa-miR-3689b-3p, hsa-miR-6072, hsa-miR-1207-5p, hsa-miR-6747-3p, hsa-miR-4508, hsa-miR-550a-3-5p, hsa-miR-6893-5p, hsa-miR-34a-5p, hsa-miR-6868-3p, hsa-miR-6131, hsa-miR-7846-3p, hsa-miR-7843-5p, hsa-miR-1976, hsa-miR-17-5p, hsa-miR-383-3p, hsa-miR-4433a-3p, hsa-miR-548bb-3p, hsa-miR-940, hsa-miR-4528, hsa-miR-548x-3p,
hsa-miR-4763-3p, hsa-miR-6516-5p, hsa-miR-6890-5p, hsa-miR-4664-5p, hsa-miR-3913-5p, hsa-miR-5189-3p, hsa-miR-4327, hsa-miR-548ae-3p, hsa-miR-145-5p, hsa-miR-3689c, hsa-miR-205-5p, hsa-miR-665, hsa-miR-1247-3p, hsa-miR-4778-3p, hsa-miR-944, hsa-miR-4486, hsa-miR-149-3p, hsa-miR-27b-3p, hsa-miR-7106-5p, hsa-miR-4776-3p, hsa-miR-4770, hsa-miR-1343-3p, hsa-miR-203a-3p, hsa-miR-125b-5p, hsa-miR-192-3p,
hsa-miR-6879-5p, hsa-miR-3689d, hsa-miR-6779-5p, hsa-miR-23b-3p, hsa-miR-135a-5p, hsa-miR-30c-1-3p, hsa-miR-2276-3p, hsa-miR-1292-3p, hsa-miR-4457, hsa-miR-6780a-5p, hsa-miR-1228-5p, hsa-miR-197-5p, hsa-miR-6836-5p, hsa-miR-6888-5p, hsa-miR-335-5p, hsa-miR-4297, hsa-miR-6134, hsa-miR-4722-5p, hsa-miR-3132, hsa-miR-342-5p, hsa-miR-548am-3p, hsa-miR-3122, hsa-miR-101-3p, hsa-miR-5186, hsa-miR-519a-3p,
hsa-miR-6808-5p, hsa-miR-4761-5p, hsa-miR-3929, hsa-miR-3178, hsa-miR-6861-5p, hsa-miR-6880-5p, hsa-miR-660-3p, hsa-miR-1915-5p, hsa-miR-128-3p, hsa-miR-375-3p, hsa-miR-4505, hsa-miR-2467-3p, hsa-miR-7112-5p, hsa-miR-6809-3p, hsa-miR-6500-5p, hsa-miR-6742-3p, hsa-miR-550a-5p, hsa-miR-6771-5p, hsa-miR-664a-5p, hsa-miR-6089, hsa-miR-4735-5p, hsa-miR-661, hsa-miR-4633-3p, hsa-miR-3974, hsa-miR-590-3p,
hsa-miR-548j-3p, hsa-miR-485-5p, hsa-miR-126-3p, hsa-miR-3116, hsa-miR-6840-3p, hsa-miR-4775, hsa-miR-1229-5p, hsa-miR-33b-5p, hsa-miR-4708-5p, hsa-miR-4659a-3p, hsa-miR-6737-5p, hsa-miR-6791-3p, hsa-miR-33a-5p, hsa-miR-1288-5p, hsa-miR-124-3p, hsa-miR-6829-3p, hsa-miR-6747-5p, hsa-miR-24-3p, hsa-miR-1271-3p, hsa-miR-106b-5p, hsa-miR-1827, hsa-miR-6812-5p, hsa-miR-1237-3p, hsa-miR-8070, hsa-miR-6735-5p,
hsa-miR-6132, hsa-miR-4659b-3p, hsa-miR-30b-3p, hsa-miR-1228-3p, hsa-miR-6819-5p, hsa-miR-4683, hsa-miR-6727-3p, hsa-miR-6852-5p, hsa-miR-186-5p, hsa-miR-3133, hsa-miR-4701-5p, hsa-miR-5692a, hsa-miR-1273h-5p, hsa-miR-10a-5p

microRNA set: regulation of vascular permeability (GO:0043114)
